Organism: Homo sapiens
Source: Enrichr library Cancer Cell Line Encyclopedia
Set type: genes highly expressed in a cancer cell line relative to other lines
Resource: https://portals.broadinstitute.org/ccle/home

Genes (43):
- ABI3BP (ABI family member 3 binding protein)
- ADAM32 (ADAM metallopeptidase domain 32)
- AGBL2 (AGBL carboxypeptidase 2)
- BDKRB1 (bradykinin receptor B1)
- CLDN11 (claudin 11)
- CNTN3 (contactin 3)
- CORO2B (coronin 2B)
- CUL2 (cullin 2)
- CYP2C8 (cytochrome P450 family 2 subfamily C member 8)
- ERCC6 (ERCC excision repair 6, chromatin remodeling factor)
- EVC (EvC ciliary complex subunit 1)
- EVC2 (EvC ciliary complex subunit 2)
- FAM53A (family with sequence similarity 53 member A)
- FBXO2 (F-box protein 2)
- GPER1 (G protein-coupled estrogen receptor 1)
- KCTD4 (potassium channel tetramerization domain containing 4)
- KLHL4 (kelch like family member 4)
- LETM2 (leucine zipper and EF-hand containing transmembrane protein 2)
- LOC100126784
- LOC100506190
- LOC100506582
- LOC149773
- LOC152742
- LRRC3B (leucine rich repeat containing 3B)
- LRRC46 (leucine rich repeat containing 46)
- MRGPRF (MAS related GPR family member F)
- OR1A2 (olfactory receptor family 1 subfamily A member 2)
- PDE10A (phosphodiesterase 10A)
- PGBD3 (piggyBac transposable element derived 3)
- PLCXD3 (phosphatidylinositol specific phospholipase C X domain containing 3)
- PRDM4 (PR/SET domain 4)
- PSG1 (pregnancy specific beta-1-glycoprotein 1)
- PSG2 (pregnancy specific beta-1-glycoprotein 2)
- PSG4 (pregnancy specific beta-1-glycoprotein 4)
- PSG5 (pregnancy specific beta-1-glycoprotein 5)
- PSG9 (pregnancy specific beta-1-glycoprotein 9)
- PTGIS (prostaglandin I2 synthase)
- RARRES2 (retinoic acid receptor responder 2)
- SCARF2 (scavenger receptor class F member 2)
- SLC8B1 (solute carrier family 8 member B1)
- STAM (signal transducing adaptor molecule)
- TTBK2 (tau tubulin kinase 2)
- WNK4 (WNK lysine deficient protein kinase 4)

Gene list: NCIH2452 PLEURA
